Organism: Homo sapiens
Source: ChEA3, ARCHS4 co-expression library
Content: the 300 genes whose expression follows the factor's most closely across public RNA-seq samples

Co-expressed genes (300):
SNRPD2, NDUFA13, TMEM258, ATP5PO, NOP10, NDUFS5, SSBP1, COXFA4, SNRPC, RPS14, RPL15, MRPS21, LSM3, PSMA2, PSMB5, PSMA4, EXOSC8, EEF1E1, COX6A1, DGUOK, DPY30, SNRPF, SNRPG, PSMB1, ROMO1,
RPL7, NHP2, TRMT112, POLR2G, NDUFB8, COA3, COX7A2, POLR2I, UQCR10, TOMM5, ANAPC11, ATP5MC1, COMMD6, SUMO2, ABRACL, NDUFA12, SRP14, MRPL51, NDUFB3, SARNP, SUMO1, BANF1, SNRPD1, COX6B1, SLIRP,
MRPL13, ATP5MG, POLR2F, LDHB, PRDX3, SF3B6, HMGN3, NDUFA6, UBL5, DNAJC19, H2AZ1, ATP5MF, CKS1B, HAUS1, ATP5MC2, PHPT1, TMEM256, LSM5, RAN, NDUFB4, DAD1, CDC123, ATP5ME, RPL34, PARK7,
TXNDC17, HINT1, SEM1, TIMM8B, MDH1, HIKESHI, RPL41, SKP1, HPF1, RPL26L1, CDC42BPB, MRPL22, ATP5F1C, SMIM26, TLN1, HSPE1, MRPS18C, TAOK2, DNM2, INPPL1, ELOB, NDUFC2-KCTD14, UBE2V2, MYH9, CDC26,
TOMM6, GINS2, MINK1, SEC16A, COX4I1, BLTP2, SUPT6H, TMEM14B, CCDC167, LAMTOR2, NDUFV2, PSMA3, NDUFS4, TPRKB, NME1, NDUFA2, MRPL50, TMA7, TPI1, SRP9, NDUFA11, EXOSC7, MRPL27, PRRC2A, COX16,
UPF1, PET100, LAMTOR4, NDUFA1, ACP1, RPP21, KDM5C, FAM120A, SNRPD3, CIC, PFDN5, SNRPE, LSM2, RPS19, COX7A2L, ATXN7L3, MRPL33, CUTA, RBX1, NDUFB6, NFE2L1, FKBP3, SRRM2, ANKRD52, SERF2,
FBRS, MRPL39, RPL31, MGAT4B, SDHAF3, NOP9, NDUFC1, AKT1, NPLOC4, SSB, PLXNB2, WDR83OS, HMGB1, ILF2, SNU13, PPP1R9B, GGCT, ZC3H7B, GMNN, RAD23B, ENY2, GTF3C6, PSMB6, CHMP4B, POMP,
OSTC, TIMM10, SNRPN, PSMB7, NDUFA3, NEDD8, LAMP1, RPP30, PCLAF, BCCIP, CHCHD3, RPLP1, ATP5IF1, LSM6, INTS1, DNAJC5, ZFAND3, RPS27, HNRNPUL1, CNIH4, MYO9B, COMMD1, EIF4G1, MPRIP, GRINA,
NDUFAB1, SS18L2, PSMB3, PRKCSH, ATP5PB, KMT2D, PCNX3, LSM7, MRPL11, RAPGEF1, TNRC18, CENPB, EHBP1L1, HDDC2, BAG6, MRPS14, VRK1, ERGIC1, PDHB, HDLBP, LAMTOR5, APEX1, CSNK1D, LASP1, NUP37,
SYMPK, IGF2R, UQCC2, RPL21, TMEM259, SNRNP40, VPS29, ARHGEF11, RPA2, UBE2T, MTF2, ZSWIM8, SBF1, NACC1, NCOR2, ATP6V1G1, TCEAL8, GANAB, UBE2N, RPL39L, FOSL2, MRPL21, PPP6R1, PSMB2, RPL36,
ATP5MK, BRK1, TRAPPC2L, PRDX2, ACAT2, GNB1, BEX3, PTRHD1, TMEM14C, MOGS, TBC1D9B, PFDN4, NDUFB1, LRP10, FLNA, ANAPC15, MRPL36, SKI, INF2, MYO1C, PSMA1, TRIO, TIMM13, MAD2L1, DLST,
KIF1C, U2AF2, CHD3, CHPF2, GAK, MRPL20, KHNYN, TIMM17B, PBX2, PICALM, SBNO2, HNRNPL, CHCHD5, RAB35, ERVMER34-1, HMGN2P4, MRPL18, ZDHHC5, PIEZO1, CWC15, CKS2, RNF181, ACTN4, SMCR8, GPR107

Transcription factor: THYN1 (thymocyte nuclear protein 1)
